Organism: Caenorhabditis elegans
Source: Gene Ontology annotations
Aspect: biological process
Evidence codes: IGI genetic interaction; IMP mutant phenotype

Genes annotated directly (15):
- ced-3 (Cell death protein 3 subunit p17): involved in, IGI with unc-104, syd-2 (happens during nematode larval development; occurs in RME) PMID:26074078
- ced-9 (Apoptosis regulator ced-9): involved in, IGI with ric-7 (happens during nematode larval development; occurs in RME) PMID:26074078
- ceh-28 (Homeobox protein ceh-28): acts upstream of, IMP PMID:25474681 | involved in, IMP PMID:18161854
- cima-1 (Major facilitator superfamily (MFS) profile domain-containing protein): involved in, IMP PMID:23870123
- dlk-1 (Mitogen-activated protein kinase kinase kinase dlk-1): involved in, IGI with mkk-4, rpm-1 PMID:15707898; IGI with rpm-1 PMID:15707898
- mkk-4 (MAP kinase kinase mkk-4): involved in, IGI with dlk-1, rpm-1 PMID:15707898; IGI with pmk-3, rpm-1 PMID:15707898; IGI with rpm-1 PMID:15707898; IMP PMID:15707898
- pmk-3 (Mitogen-activated protein kinase pmk-3;mitogen-activated protein kinase): involved in, IGI with mkk-4, rpm-1 PMID:15707898; IGI with rpm-1 PMID:15707898
- ric-7 (CRAL-TRIO domain-containing protein;DUF1336 domain-containing protein;uncharacterized protein): involved in, IGI with ced-9 (happens during nematode larval development; occurs in RME) PMID:26074078
- rpm-1 (E3 ubiquitin-protein ligase rpm-1): involved in, IMP PMID:10839353; IMP PMID:10839354; IGI with dlk-1 PMID:15707898; IGI with dlk-1, mkk-4 PMID:15707898; 5 more
- syd-2 (Liprin-alpha): involved in, IGI with ced-3 (happens during nematode larval development; occurs in RME) PMID:26074078
- unc-104 (Kinesin-like protein unc-104): involved in, IGI with ced-3 (happens during nematode larval development; occurs in RME) PMID:26074078
- unc-37 (Transcription factor unc-37): involved in, IMP (occurs in DA neuron; happens during WBls:0000003; happens during WBls:0000023) PMID:34388088
- unc-4 (Homeobox protein unc-4): involved in, IMP (occurs in DA neuron; happens during WBls:0000023) PMID:34388088
- unc-69 (Short coiled-coil protein;Short coiled-coil protein homolog): involved in, IMP PMID:16725058
- unc-76 (MitMem_reg domain-containing protein;UNC-76): involved in, IMP PMID:16725058

Further genes annotated to more specific terms (41):
ced-4, atg-9, vps-35, cyy-1, aex-5, unc-40, egl-21, dmd-5, gon-1, cebp-1, lin-7, skr-1, age-1, cdk-5, pdk-1, egl-3, ddi-1, ppm-2, cul-1, spc-1, myrf-1, ins-6, daf-28, daf-16, gsnl-1,
clr-1, fsn-1, casy-1, myrf-2, akt-2, akt-1, mak-2, kpc-1, dmd-10, daf-2, egl-1, prk-2, bli-4, egl-20, unc-6, ins-4

GO term: regulation of synapse organization
Any process that modulates the physical form of a synapse, the junction between a neuron and a target (neuron, muscle, or secretory cell).
Identifier: GO:0050807
Synonyms: regulation of synapse organisation; regulation of synapse structure
Parent terms: is a regulation of cellular component organization; part of regulation of synapse structure or activity
Regulates: regulates synapse organization
Child terms with annotated genes: regulation of synapse assembly (37); regulation of synapse maturation (4); regulation of presynapse organization (10); regulation of neuromuscular junction development (20); regulation of synapse pruning (9); negative regulation of synapse organization (6)
